Structure: forelimb digit 3 phalanx pre-cartilage condensation
Species: Mus musculus
Database: Alliance of Genome Resources curated wild-type expression
Identifier: EMAPA:17719
Parent terms: is a forelimb phalanx pre-cartilage condensation; part of forelimb digit 3 mesenchyme
Aspect: anatomical structure

Genes expressed here (2):
- Gli1 (GLI-Kruppel family member GLI1): (TS21, RNA in situ) PMID:9152005
- Sox9 (SRY (sex determining region Y)-box 9): (TS21, RNA in situ) PMID:20034107
